# PMC2768997__F1

Organism: Homo sapiens
Source: Harmonizome dataset PFOCR Pathway Figure Associations 2024
Set type: pathway
Association: protein-pathway associations extracted from figures in published literature
Measurement: association by literature curation

Human protein-protein interaction network of aging-associated genes (Pathway Figure Optical Character Recognition, )

Genes (28):
NFKB2, RELA, RET, BLM, MYC, TBP, SHC1, MAPK1, ABL1, EGFR, MAPK3, ESR1, PTPN1, ATM, SUMO1, AKT1, IGF1R, RB1, FEN1, NFKB1, GRB2, JAK2, EP300, PCNA, IL2,
TP53, HDAC1, IRS2

Study: PMC2768997
Link: https://pfocr.wikipathways.org/figures/PMC2768997__F1.html
